cap-dependent translational initiation (GO:0002191)
Mus musculus, miEAA, GO Annotations indirect mature

microRNAs (1):
mmu-miR-34b-5p
